Organism: Homo sapiens
Source: ChEA3 tissue library, all tissues
Content: genes co-expressed with the factor in samples of this tissue

Co-expressed genes (300):
FBXL19, ZNF768, SCRIB, SCAF1, TAOK2, GIPC1, SLC4A2, NACC1, CENPB, MAZ, NELFB, DAPK3, NEURL4, AKT1S1, INTS1, PPP1R14B, STRN4, MBD3, DVL1, TRIM28, STUB1, BCAR1, ZNF598, LZTS2, CEP170B,
ARFGAP1, B4GALT2, ERF, GNB2, SPINDOC, PTPA, ATAD3A, POLRMT, AP3D1, IRAK1, KHSRP, LRP3, U2AF2, CLUH, LRRC45, ZNF787, PIK3R2, TRAF7, NECTIN2, GFER, TMEM250, EPHB4, CDK16, SLC2A4RG, EEF2,
SENP3, TMEM259, SF3A2, KLC2, SLC25A10, RAC3, APH1A, AKT1, RNF40, NCLN, ZNF358, FKBP4, ATN1, CARM1, UBE2M, RHBDF1, BTBD2, ADAM15, LONP1, PTMS, CHERP, BAG6, PPDPF, CDC42EP1, LMNB2,
JAG2, CTB-50L17.10, GPS1, MAP2K2, ANAPC2, SH3GLB2, MLLT1, CLPTM1, PRR12, REXO1, RAB1B, TRIP6, SELENON, PPP1R16A, RANGAP1, TMEM184B, SMG5, PTOV1, RNF187, VARS1, THOP1, PTBP1, PLXNB2, FSCN1, PSMD3,
FBXL6, CDC42BPB, ZNF777, SBF1, MTA1, POLDIP2, AP1S1, MGAT4B, ISOC2, CHPF, DDX54, LRFN4, CAPNS1, EPN1, KIF1C, IRF2BP1, CNOT12, CAPN15, CPSF1, AMDHD2, ZNF865, UBA1, H2AX, RAB35, PES1,
CDC34, PTPN23, SIX5, NCOR2, HGS, SLC27A4, WIZ, SACK1H, NHERF2, TOMM40, MOGS, PTGES2, SDF4, PRKCSH, INPPL1, HDGF, PRPF19, DHX37, CSNK1E, CDC37, ARHGAP39, ZC3H7B, B4GALNT4, FAAP100, UPF1,
AGAP3, SLC25A1, GSK3A, NR2F6, PRRC2A, ZNF219, ACTN4, LRRC59, TELO2, ZNF282, CD81, DCAF15, USP5, KLF16, PHRF1, CUEDC1, HSF1, REPIN1, CD151, DUS1L, NOC2L, SMARCA4, SLC52A2, ZNF316, GPAA1,
RING1, SYMPK, RPUSD1, SGSM2, EIF3B, GATAD2A, RCC1L, PPP1R12C, GPC1, SMARCD2, TEAD4, UBE2S, OGFR, CD276, MYO1C, INF2, ZNF703, SYDE1, KDM5C, SNRNP70, ZBTB45P1, CNOT3, ANKRD52, PLXNA1, NIBAN2,
FBXW5, EEF1D, TBC1D9B, OPLAH, ESRRA, CLCN7, SCYL1, PKN1, KIAA2013, TRIOBP, TMEM132A, RBM42, CIZ1, SH3GL1, ZBTB12, RPS2, TAF1C, STK11, SGTA, GTF3C1, BSG, BAHD1, GRINA, EIF4G1, IER5L,
GAS2L1, ATP13A2, BAX, JMJD8, ADRM1, ARHGEF16, INO80E, OBSL1, CIC, SORBS3, TMEM129, CPTP, UBQLN4, MYBBP1A, PHLDA3, AGRN, GAA, COL18A1, UBTD1, AP1B1, MAFK, RBBP8NL, FASTK, DVL3, SZRD1,
CLTB, PGP, KDELR1, PPP5C, ATXN2L, FBRSL1, RNF126, ACAP3, YKT6, PACSIN3, TSC2, MAP7D1, NME2, TRAF4, TAF6L, CASKIN2, EVI5L, SIN3B, VPS51, TMEM63B, NFE2L1, MXD4, ZNF629, SMTN, ZDHHC8,
LMF2, SMARCD1, SLC39A7, SNAPC4, PIP5K1C, EIF3C, SREBF1, SHB, AHCY, FAM50A, LSR, SETD1A, STK25, XAB2, RAB11FIP3, FAM171A2, ULK1, PYCR1, PIGQ, SAPCD2, RIPOR1, GIT1, RUSF1, RAVER1, CHTF18

Transcription factor: ZNF205 (zinc finger protein 205)
